GeneRIF Biological Term Annotations
Organism: Homo sapiens
Source: Harmonizome
Statements describing functions of genes distilled from biomedical publications

perimembranous: GHSR, NFATC1
mir34s: MIR34A, MIR34B, MIR34C
mir5745p: CERS1, HDAC1, MIR574, QKI
contactin: CNTN1, CNTN4, GLDN, ELP1, NFASC, SCN3B
myristic: ABL1, CYP4Z1, NMT1
mir5423p: ANGPT2, MIR122, MIR145, MIR199A1, MIR542, TP53
pgii: NEWENTRY, PGC
p00494: VEGFD, HLA-DQB1
pph: DYNLT1, THBD
  Catalysis of the reaction: 3-phosphonopyruvate + H(2)O = phosphate + pyruvate. (Gene Ontology, GO_0033978)
mekk: MAP3K1, MAP3K4, MAPK14, MAPK8
ppis: CCL26, CYP2C19, STAT6
thatthe: ERCC6, TYMS
sv2: AZIN1, KLF6, OPRM1, SV2A, SV2B, SV2C
lamella: CASP8, CDC42BPA, CLASP2, DIAPH3, GSK3B, MYL2
papio: CD46, HLA-G
didanosine: NT5E, XDH
  A purine 2',3'-dideoxyribonucleoside that is inosine in which the hydroxy groups at both the 2' and the 3' positions on the sugar moiety have been replaced by hydrogen. (Chemical Entities of Biological Interest Ontology, CHEBI_490877)
etv5: CIC, ETV4, ETV5, FOXM1, MMP2, COP1
  ets variant 5.  (NCBI Entrez Gene Database, 2119)
mir451rab14: MIR451A, RAB14
vacht: CHAT, SLC18A3, SLC5A7, SNCA
drip78: CCR5, DNAJC14
d2robo1: ROBO1, SLIT2
mir5905p: CHL1, MIR590, TGFBR2
hypoventilation: BDNF, HOXA1, PHOX2B, RET, TLX3, TRIM11
  A reduction in the amount of air transported into the pulmonary alveoli by breathing, leading to hypercapnia (increase in the partial pressure of carbon dioxide). (Human Phenotype Ontology, HP_0002791)
chondrocalcinosis: ANKH, HFE
  An arthritis that has_material_basis_in the accumulation of salt crystals located_in joint. (Human Disease Ontology, DOID_1156)
pp1i: CDK14, MARK3, PPA1
mcx45: GJC1, GJD2
phf19: AKT1, PHF1, PHF19
  PHD finger protein 19.  (NCBI Entrez Gene Database, 26147)
speckled: DDX39B, SRRM1, TOPORS
manage: IFN1@, IFNA2, IFNG, RLN1, TNF, VENTX
tdi: FTL, FXN, HMOX1, TGM2
